acetylcholine binding
Rattus norvegicus, Gene Ontology annotations

Binding to acetylcholine, an acetic acid ester of the organic base choline that functions as a neurotransmitter, released at the synapses of parasympathetic nerves and at neuromuscular junctions.

Identifier: GO:0042166
Parent terms: is a cation binding
Aspect: molecular function
Evidence codes: IDA direct assay; IEA electronic annotation; IMP mutant phenotype; ISO sequence orthology; ISS sequence or structural similarity; NAS non-traceable author statement

Genes annotated directly (12):
- Ache (acetylcholinesterase): enables, IDA PMID:126256; IDA PMID:14646156; IDA PMID:2731551; IDA PMID:3655326; 3 more
- Chrm3 (cholinergic receptor, muscarinic 3): enables, IDA PMID:1527051
- Chrna1 (cholinergic receptor nicotinic alpha 1 subunit): contributes to, IEA; ISO
- Chrna3 (cholinergic receptor nicotinic alpha 3 subunit): enables, IDA PMID:11297818
- Chrna4 (cholinergic receptor nicotinic alpha 4 subunit): enables, IDA PMID:9030613
- Chrna5 (cholinergic receptor nicotinic alpha 5 subunit): enables, IDA PMID:11297818
- Chrna7 (cholinergic receptor nicotinic alpha 7 subunit): enables, IDA PMID:11297818; IMP PMID:16186249; ISO
- Chrnb1 (cholinergic receptor nicotinic beta 1 subunit): enables, IEA; ISO
- Chrnb2 (cholinergic receptor nicotinic beta 2 subunit): enables, IDA PMID:9030613; IEA; ISO
- Chrnb3 (cholinergic receptor nicotinic beta 3 subunit): enables, IDA PMID:9030613
- Chrnb4 (cholinergic receptor nicotinic beta 4 subunit): enables, IDA PMID:9030613; IEA
- Chrnd (cholinergic receptor nicotinic delta subunit): contributes to, IEA; ISO

Complexes and other annotated entities (8):
- Neuronal nicotinic acetylcholine receptor complex, alpha3-beta4: enables, IDA PMID:15247319
- Neuronal nicotinic acetylcholine receptor complex, alpha9: enables, IDA PMID:25193338
- Muscle-type nicotinic acetylcholine receptor complex, alpha1-beta1-delta-gamma: enables, NAS PMID:22841691
- Neuronal nicotinic acetylcholine receptor complex, alpha7: enables, IDA PMID:19176801
- Neuronal nicotinic acetylcholine receptor complex, alpha9-alpha10: enables, IDA PMID:25193338
- Muscle-type nicotinic acetylcholine receptor complex, alpha1-beta1-delta-epsilon: enables, NAS PMID:22841691
- Neuronal nicotinic acetylcholine receptor complex, alpha3-alpha6-beta2-beta3: enables, ISS
- Neuronal nicotinic acetylcholine receptor complex, alpha7-beta2: enables, IDA PMID:19176801
